ameboidal-type cell migration
Rattus norvegicus, Gene Ontology annotations

Cell migration that is accomplished by extension and retraction of a pseudopodium.

Identifier: GO:0001667
Synonyms: ameboid cell migration; amoeboid cell migration; amoeboidal cell migration
Parent terms: is a cell migration
Child terms with annotated genes: lamellipodium assembly involved in ameboidal cell migration (1); establishment of cell polarity involved in ameboidal cell migration (3); cell-matrix adhesion involved in ameboidal cell migration (2); substrate-dependent cell migration, cell contraction (1); mesodermal cell migration (7); epithelial cell migration (26); fibroblast migration (21); cell migration involved in gastrulation (17); trophoblast cell migration (5); mesenchymal cell migration (47)
Aspect: biological process
Evidence codes: ISO sequence orthology

Genes annotated directly: acts upstream of or within, ISO (7):
- Wasf2 (WASP family member 2)
- Cxcl12 (C-X-C motif chemokine ligand 12)
- Cxcr4 (C-X-C motif chemokine receptor 4)
- Cenpv (centromere protein V)
- Pafah1b1 (platelet-activating factor acetylhydrolase 1b, regulatory subunit 1)
- Cap1 (cyclase associated actin cytoskeleton regulatory protein 1)
- Wnt5a (Wnt family member 5A)

Further genes annotated to more specific terms (123):
Kank2, Nrtn, Lrg1, Pkn3, Tbxt, Mmp2, Lamtor2, Sema3f, Kit, Kank1, Amot, Pmp22, Gdnf, Lrp6, Efnb1, Itgb7, Mesp2, Radil, Gpc3, Arid5b, Edn1, Phox2b, Esyt3, Ptpn11, Sgpl1,
Ric8a, Krt16, Apela, Ret, Esyt1, Syne2, Ovol2, Tgfbr1, Kitlg, Folr1, Pitx2, Srgap2, Cfl1, Tmem201, Ednrb, Pkn1, Sema3d, Tesk1, Fn1, Sema3c, Fat2, Epb41l5, Nrp1, Gbx2, Ltb4r2,
Krt2, Cer1, Acvr1, Ednra, Sox10, Isl1, Fermt1, Pkn2, Lama5, Smad3, Schip1, Shh, Tns1, Ccn3, Actn4, Smo, Tbx1, Lefty1, Pdlim1, Twist1, Edn3, Sox8, Fgf19, Sema3a, Anln,
Hand2, Megf8, Arsb, Pax6, Htr2b, Mesp1, Gfap, Amotl2, Zfand5, Tmigd1, Amotl1, Erbb4, Fam114a1, Nodal, Cdh2, Esyt2, Smad4, Rock1, Iqgap1, Tpbg, Plec, Abcc9, Daam2, Phactr4, Coro1c,
Ilk, Ppard, Fgf8, Zeb2, Itgb4, Pml, Nanos1, Hif1a, Nrp2, Ocln, Sox17, Smad2, Wdpcp, Pip5k1a, Pax3, Itga4, Nckap1, Spag6l, Crb2, Cdc42, Ankrd11, Lrp5, Mixl1
